Catechin
Homo sapiens, Harmonizome dataset CTD Gene-Chemical Interactions

Link: http://ctdbase.org/detail.go?type=chem&acc=D002392
Set type: chemical
Association: gene-chemical associations by manual literature curation
Measurement: association by literature curation

Genes (55):
- SULT1A1 (sulfotransferase family 1A member 1)
- MAP2K2 (mitogen-activated protein kinase kinase 2)
- LEP (leptin)
- CYCS (cytochrome c, somatic)
- NFE2L2 (NFE2 like bZIP transcription factor 2)
- DFFA (DNA fragmentation factor subunit alpha)
- S100B (S100 calcium binding protein B)
- CCND1 (cyclin D1)
- CASP7 (caspase 7)
- PTGS2 (prostaglandin-endoperoxide synthase 2)
- PTGS1 (prostaglandin-endoperoxide synthase 1)
- GSR (glutathione-disulfide reductase)
- CASP3 (caspase 3)
- PARP1 (poly(ADP-ribose) polymerase 1)
- ADIPOQ (adiponectin, C1Q and collagen domain containing)
- IL1B (interleukin 1 beta)
- EDN1 (endothelin 1)
- BID (BH3 interacting domain death agonist)
- ODC1 (ornithine decarboxylase 1)
- CAT (catalase)
- CASP8 (caspase 8)
- INSR (insulin receptor)
- BAX (BCL2 associated X, apoptosis regulator)
- MAPK1 (mitogen-activated protein kinase 1)
- IRS1 (insulin receptor substrate 1)
- BDNF (brain derived neurotrophic factor)
- CCKBR (cholecystokinin B receptor)
- STAT1 (signal transducer and activator of transcription 1)
- APP (amyloid beta precursor protein)
- NOS2 (nitric oxide synthase 2)
- SLC2A2 (solute carrier family 2 member 2)
- MAPK3 (mitogen-activated protein kinase 3)
- HMOX1 (heme oxygenase 1)
- AKT1 (AKT serine/threonine kinase 1)
- CYP1A1 (cytochrome P450 family 1 subfamily A member 1)
- PCK2 (phosphoenolpyruvate carboxykinase 2, mitochondrial)
- TNF (tumor necrosis factor)
- BCL2 (BCL2 apoptosis regulator)
- CYP19A1 (cytochrome P450 family 19 subfamily A member 1)
- MAP2K1 (mitogen-activated protein kinase kinase 1)
- ACTB (actin beta)
- PTK2 (protein tyrosine kinase 2)
- CDK1 (cyclin dependent kinase 1)
- H2AX (H2A.X variant histone)
- FAS (Fas cell surface death receptor)
- ABCG2 (ATP binding cassette subfamily G member 2 (JR blood group))
- NCF1 (neutrophil cytosolic factor 1)
- PLAT (plasminogen activator, tissue type)
- PLAU (plasminogen activator, urokinase)
- TOP1 (DNA topoisomerase I)
- DNMT1 (DNA methyltransferase 1)
- CASP9 (caspase 9)
- RELA (RELA proto-oncogene, NF-kB subunit)
- IRS2 (insulin receptor substrate 2)
- NFKBIA (NFKB inhibitor alpha)
